Organism: Sus scrofa
Source: Gene Ontology annotations
Aspect: biological process
Evidence codes: IEA electronic annotation; ISS sequence or structural similarity

Genes annotated directly (1):
- MMP14 (matrix metallopeptidase 14): involved in, ISS

Genes annotated directly: involved in, IEA (6):
MET, MKS1, FGF10, RASIP1, PKD1, SLIT2

Further genes annotated to more specific terms (25):
- BMP4 (bone morphogenetic protein 4)
- COL4A1 (collagen type IV alpha 1 chain)
- CTSH (cathepsin H)
- CTSZ (cathepsin Z)
- DLL4 (delta like canonical Notch ligand 4)
- EDNRA (endothelin receptor type A)
- ENG (endoglin)
- EPHA2 (EPH receptor A2)
- FGF1 (fibroblast growth factor 1)
- FOXD1 (forkhead box D1)
- GDF2 (growth differentiation factor 2)
- HS3ST3A1 (heparan sulfate-glucosamine 3-sulfotransferase 3A1)
- HS3ST3B1 (heparan sulfate-glucosamine 3-sulfotransferase 3B1)
- LHX1 (LIM homeobox 1)
- NKX2-1 (NK2 homeobox 1)
- NRARP (NOTCH regulated ankyrin repeat protein)
- PAX2 (paired box 2)
- SEMA3E (semaphorin 3E)
- SFRP2 (secreted frizzled related protein 2)
- SOX9 (SRY-box transcription factor 9)
- TCF21 (transcription factor 21)
- TIE1 (tyrosine kinase with immunoglobulin like and EGF like domains 1)
- TMEM59L (transmembrane protein 59 like)
- VEGFA (vascular endothelial growth factor A)
- WT1 (WT1 transcription factor)

GO term: branching morphogenesis of an epithelial tube
The process in which the anatomical structures of branches in an epithelial tube are generated and organized. A tube is a long hollow cylinder.
Identifier: GO:0048754
Parent terms: is a tube morphogenesis; is a morphogenesis of a branching epithelium; part of epithelial tube morphogenesis
Child terms with annotated genes: branching involved in blood vessel morphogenesis (9); branching involved in ureteric bud morphogenesis (10); epithelial tube branching involved in lung morphogenesis (4); branching involved in mammary gland duct morphogenesis (1); branching involved in lymph vessel morphogenesis (1)
